# male infertility due to acephalic spermatozoa

Organism: Rattus norvegicus
Source: Rat Genome Database disease ontology annotations
Evidence codes: IAGP association of genotype and phenotype; ISS sequence or structural similarity

A spermatogenic failure characterized by male infertility caused by a majority of spermatozoa lacking heads.

Genes annotated directly (4):
- Ccdc159 (coiled-coil domain containing 159): ISS from MouseDO
- Ccdc188 (coiled-coil domain containing 188): ISS from MouseDO
- Cntrob (centrobin, centriole duplication and spindle assembly protein): IAGP PMID:19710508
- Cntrob<hd>: IAGP PMID:19710508

Further genes annotated to more specific terms (4):
- Brdt (bromodomain testis associated)
- Pmfbp1 (polyamine modulated factor 1 binding protein 1)
- Sun5 (Sad1 and UNC84 domain containing 5)
- Tsga10 (testis specific 10)

Identifier: DOID:0112311
Synonyms: acephalic spermatozoa syndrome
Parent terms: is a spermatogenic failure
Child terms with annotated genes: spermatogenic failure 21 (1); spermatogenic failure 16 (1); spermatogenic failure 31 (1); spermatogenic failure 26 (1)
